Organism: Homo sapiens
Source: DrugCentral

Targets (13):
- ADRA2A (adrenoceptor alpha 2A): pKi 6.201; gpcr
- HTR1A (5-hydroxytryptamine receptor 1A): pKi 8.333; gpcr
- HTR1E (5-hydroxytryptamine receptor 1E): pEC50 7.7; gpcr
- ADRA2B (adrenoceptor alpha 2B): pKi 6.879; gpcr
- HTR2B (5-hydroxytryptamine receptor 2B): pKi 8.58; gpcr
- HTR2C (5-hydroxytryptamine receptor 2C): pKi 7.959; gpcr
- ADRA1B (adrenoceptor alpha 1B): pKd 6.367; gpcr
- HTR6 (5-hydroxytryptamine receptor 6): pKi 8.824; gpcr
- HTR1D (5-hydroxytryptamine receptor 1D): pEC50 9; gpcr
- DRD1 (dopamine receptor D1): pKi 5.53; gpcr
- DRD2 (dopamine receptor D2): pEC50 8; gpcr
- HTR2A (5-hydroxytryptamine receptor 2A): pEC50 8.5; gpcr
- DRD3 (dopamine receptor D3): pKi 6.714; gpcr

Compound: ergometrine
